# prolactin

Organism: Homo sapiens
Source: Harmonizome dataset GeneRIF Biological Term Annotations
Set type: biological term
Association: gene-biological term associations from literature-supported statements describing functions of genes
Measurement: association by literature curation

Interacting selectively and non-covalently with the prolactin receptor. (Gene Ontology, GO_0005148)

Genes (99):
- ABCB1 (ATP binding cassette subfamily B member 1)
- ANKK1 (ankyrin repeat and kinase domain containing 1)
- APOE (apolipoprotein E)
- AR (androgen receptor)
- BCL2 (BCL2 apoptosis regulator)
- CACNA1D (calcium voltage-gated channel subunit alpha1 D)
- CCL20 (C-C motif chemokine ligand 20)
- CCND1 (cyclin D1)
- CD40 (CD40 molecule)
- CD40LG (CD40 ligand)
- CEBPA (CCAAT enhancer binding protein alpha)
- COMT (catechol-O-methyltransferase)
- CPD (carboxypeptidase D)
- CSH1 (chorionic somatomammotropin hormone 1)
- CTNNB1 (catenin beta 1)
- CTSD (cathepsin D)
- CXCL10 (C-X-C motif chemokine ligand 10)
- CXCL11 (C-X-C motif chemokine ligand 11)
- CXCL9 (C-X-C motif chemokine ligand 9)
- DRD2 (dopamine receptor D2)
- EGFR (epidermal growth factor receptor)
- ERBB2 (erb-b2 receptor tyrosine kinase 2)
- ESR1 (estrogen receptor 1)
- FOXO1 (forkhead box O1)
- GH1 (growth hormone 1)
- GHR (growth hormone receptor)
- GHRL (ghrelin and obestatin prepropeptide)
- GRB2 (growth factor receptor bound protein 2)
- HOXA10 (homeobox A10)
- HOXA11 (homeobox A11)
- HTR1B (5-hydroxytryptamine receptor 1B)
- HTR2A (5-hydroxytryptamine receptor 2A)
- IFNG (interferon gamma)
- IGF1 (insulin like growth factor 1)
- IGFBP1 (insulin like growth factor binding protein 1)
- IGSF1 (immunoglobulin superfamily member 1)
- IKZF1 (IKAROS family zinc finger 1)
- IL10 (interleukin 10)
- IL2 (interleukin 2)
- IL6 (interleukin 6)
- INS (insulin)
- INSR (insulin receptor)
- IRF1 (interferon regulatory factor 1)
- ITGB1 (integrin subunit beta 1)
- JAK2 (Janus kinase 2)
- JUN (Jun proto-oncogene, AP-1 transcription factor subunit)
- KLF12 (KLF transcription factor 12)
- LEF1 (lymphoid enhancer binding factor 1)
- LEP (leptin)
- LEPQTL1 (Leptin, serum levels of)
- LEPR (leptin receptor)
- LGALS3 (galectin 3)
- LIF (LIF interleukin 6 family cytokine)
- LPL (lipoprotein lipase)
- MEN1 (menin 1)
- MFGE8 (milk fat globule EGF and factor V/VIII domain containing)
- MTOR (mechanistic target of rapamycin kinase)
- MYC (MYC proto-oncogene, bHLH transcription factor)
- NELFE (negative elongation factor complex member E)
- NR4A1 (nuclear receptor subfamily 4 group A member 1)
- NRG1 (neuregulin 1)
- NUCB2 (nucleobindin 2)
- OXT (oxytocin/neurophysin I prepropeptide)
- PITX1 (paired like homeodomain 1)
- PITX2 (paired like homeodomain 2)
- POMC (proopiomelanocortin)
- POU1F1 (POU class 1 homeobox 1)
- PPIA (peptidylprolyl isomerase A)
- PPIB (peptidylprolyl isomerase B)
- PRKCZ (protein kinase C zeta)
- PRL (prolactin)
- PRLR (prolactin receptor)
- PROP1 (PROP paired-like homeobox 1)
- PTK2 (protein tyrosine kinase 2)
- PTPN11 (protein tyrosine phosphatase non-receptor type 11)
- PTS (6-pyruvoyltetrahydropterin synthase)
- QDPR (quinoid dihydropteridine reductase)
- RUNX1 (RUNX family transcription factor 1)
- RXFP1 (relaxin family peptide receptor 1)
- S100B (S100 calcium binding protein B)
- SIRPA (signal regulatory protein alpha)
- SLC1A1 (solute carrier family 1 member 1)
- SMAD4 (SMAD family member 4)
- SMN1 (survival of motor neuron 1, telomeric)
- SNAP25 (synaptosome associated protein 25)
- SOCS1 (suppressor of cytokine signaling 1)
- SOCS7 (suppressor of cytokine signaling 7)
- SRC (SRC proto-oncogene, non-receptor tyrosine kinase)
- STAT3 (signal transducer and activator of transcription 3)
- STAT5A (signal transducer and activator of transcription 5A)
- STAT5B (signal transducer and activator of transcription 5B)
- TBX21 (T-box transcription factor 21)
- TEAD1 (TEA domain transcription factor 1)
- TF (transferrin)
- TGFB1 (transforming growth factor beta 1)
- TNF (tumor necrosis factor)
- TP53 (tumor protein p53)
- TSHB (thyroid stimulating hormone subunit beta)
- VEGFA (vascular endothelial growth factor A)
